glial cell-derived neurotrophic factor receptor signaling pathway
Bos taurus, Gene Ontology annotations

The series of molecular signals initiated by a ligand binding to a glial cell-derived neurotrophic factor receptor.

Identifier: GO:0035860
Synonyms: GDNF receptor signaling pathway; glial cell derived neurotrophic factor receptor signaling pathway; glial cell line-derived neurotrophic factor receptor signalling pathway; glial cell-derived neurotrophic factor receptor signalling pathway
Parent terms: is a cell surface receptor protein tyrosine kinase signaling pathway
Child terms with annotated genes: GDF15-GFRAL signaling pathway (2)
Aspect: biological process
Evidence codes: IBA biological aspect of ancestor; IEA electronic annotation; ISS sequence or structural similarity

Genes annotated directly (7):
- SULF1 (sulfatase 1): involved in, ISS; IEA
- GFRA2 (GDNF family receptor alpha 2): involved in, IEA; ISS
- GFRA3 (GDNF family receptor alpha 3): involved in, IEA
- SULF2 (sulfatase 2): involved in, IEA
- ARTN (artemin): involved in, IBA
- GFRA4 (GDNF family receptor alpha 4): involved in, IEA
- NRTN (neurturin): involved in, IBA; IEA

Further genes annotated to more specific terms (2):
GDF15 GFRAL
